# BRF1

Organism: Homo sapiens
Source: miEAA, NPInter precursor

microRNAs (2):
hsa-mir-24-1 hsa-mir-150
